abnormal heart morphology (part 1 of 2)
Mus musculus, Mouse Genome Informatics, Mammalian Phenotype annotations of single-gene genotypes

any structural anomaly of the hollow, muscular organ that maintains the circulation of the blood

Identifier: MP:0000266
Synonyms: abnormal cardiac morphology
Parent terms: is a abnormal cardiovascular system morphology
Child terms with annotated genes: abnormal heart development (381); abnormal heart shape (40); abnormal heart valve morphology (190); abnormal pericardium morphology (228); dystrophic cardiac calcinosis (15); abnormal heart atrium morphology (247); cardiac fibrosis (153); abnormal impulse conducting system morphology (10); dilated heart (217); abnormal heart ventricle morphology (885); abnormal heart size (1200); abnormal heart position or orientation (103); abnormal heart septum morphology (472); abnormal heart iron level (7); heart vascular congestion (4); abnormal heart and great vessel attachment (291); abnormal heart atrium and ventricle connection (88); abnormal heart layer morphology (445); abnormal coronary vessel morphology (69); absent heart (12); abnormal pericardial cavity morphology (131); abnormal heart apex morphology (7)
Further genes annotated only to more specific terms: 1581

Genes whose perturbation gives this phenotype (551):
- Ptk2: Ptk2<tm1.1Itl>/Ptk2<tm1.1Itl> PMID:20442405
- Ptchd4: Ptchd4<em1(IMPC)Ccpcz>/Ptchd4<em1(IMPC)Ccpcz>
- Mapk1: Mapk1<tm2Moga>/Mapk1<tm2Moga> PMID:14622137
- Pdcd1: Pdcd1<tm1Hon>/Pdcd1<tm1Hon> PMID:11209085
- Ptk7: Ptk7<chz>/Ptk7<chz> PMID:20704721
- Pikfyve: Pikfyve<Gt(AT0926)Wtsi>/Pikfyve<Gt(AT0926)Wtsi> PMID:23047693
- Atp1b1: Atp1b1<em1(IMPC)Mbp>/Atp1b1<em1(IMPC)Mbp>
- Cactin: Cactin<em1(IMPC)Ccpcz>/Cactin<+>
- Dnah11: Dnah11<tm1Bknr>/Dnah11<tm1Bknr> PMID:12859898
- Tfr2: Tfr2<em1(IMPC)Rbrc>/Tfr2<em1(IMPC)Rbrc>
- Dync2i1 (dynein 2 intermediate chain 1): Dync2i1<em1(IMPC)Tcp>/Dync2i1<em1(IMPC)Tcp>
- Rb1cc1: Rb1cc1<tm1.2Guan>/Rb1cc1<tm1.2Guan> PMID:17015619; Rb1cc1<em1(IMPC)Mbp>/Rb1cc1<+>
- Dmd: Dmd<em1Wehi>/Y PMID:38602028
- Fam124a: Fam124a<em1(IMPC)Ccpcz>/Fam124a<em1(IMPC)Ccpcz>
- Rbm22: Rbm22<em1(IMPC)Mbp>/Rbm22<+>
- Etv6: Etv6<em1(IMPC)Rbrc>/Etv6<+>
- Vnn3: Vnn3<em1(IMPC)Ccpcz>/Vnn3<em1(IMPC)Ccpcz>
- Duox2: Duox2<em1(IMPC)Mbp>/Duox2<em1(IMPC)Mbp>
- Atp1a1: Atp1a1<em1(IMPC)Ccpcz>/Atp1a1<+>
- Ranbp10: Ranbp10<tm1.1(KOMP)Vlcg>/Ranbp10<tm1.1(KOMP)Vlcg>
- Nipbl: Nipbl<Gt(RRS564)Byg>/Nipbl<+> PMID:19763162
- Nub1 (negative regulator of ubiquitin-like proteins 1): Nub1<tm1b(EUCOMM)Hmgu>/Nub1<tm1b(EUCOMM)Hmgu>
- Alg10: Alg10b<tm1.1(KOMP)Vlcg>/Alg10b<tm1.1(KOMP)Vlcg>
- Prdm1: Prdm1<em1(IMPC)Bay>/Prdm1<em1(IMPC)Bay>
- Tgfbr2: Tgfbr2<em1(IMPC)Rbrc>/Tgfbr2<+>
- Mab21l2 (mab-21-like 2): Mab21l2<em1(IMPC)Mbp>/Mab21l2<em1(IMPC)Mbp>
- Atg7: Atg7<em1(IMPC)Ccpcz>/Atg7<+>
- Fbln1: Fbln1<Gt(XST011)Byg>/Fbln1<Gt(XST011)Byg> PMID:18538758
- Igf2: Igf2<tm1Rob>/Igf2<+> PMID:9389646
- Wdhd1: Wdhd1<em1(IMPC)Rbrc>/Wdhd1<+>
- Tmem63c: Tmem63c<em1(IMPC)Rbrc>/Tmem63c<em1(IMPC)Rbrc>
- Rexo1: Rexo1<em1(IMPC)J>/Rexo1<em1(IMPC)J>
- Zc3h11a: Zc3h11a<em1(IMPC)Mbp>/Zc3h11a<+>
- Ssu2: Ssu2<em1(IMPC)Ccpcz>/Ssu2<em1(IMPC)Ccpcz>
- Acvrl1: Acvrl1<tm1Dgen>/Acvrl1<tm1Dgen> PMID:22783020
- Scel: Scel<em1(IMPC)Ccpcz>/Scel<em1(IMPC)Ccpcz>
- Itgb1: Itgb1<tm1Ehi>/Itgb1<tm1Ehi> PMID:11980921
- Fat3 (FAT atypical cadherin 3): Fat3<em1(IMPC)Ccpcz>/Fat3<em1(IMPC)Ccpcz>
- Cars2: Cars2<em1(IMPC)Bay>/Cars2<em1(IMPC)Bay>
- Padi4: Padi4<em1(IMPC)Mbp>/Padi4<em1(IMPC)Mbp>
- essa1a: essa1a/essa1a PMID:15755804
- mt-Co1: mt-Co1<m1Jiha> PMID:18276892
- Asb16: Asb16<em1(IMPC)Ccpcz>/Asb16<em1(IMPC)Ccpcz>
- Tead1: Tead1<Gt(ROSA5)Sor>/Tead1<Gt(ROSA5)Sor> PMID:7958896
- Dazap1: Dazap1<em1(IMPC)Ccpcz>/Dazap1<+>
- Pla2g4b: Pla2g4b<tm1b(EUCOMM)Wtsi>/Pla2g4b<tm1b(EUCOMM)Wtsi>
- Gapvd1: Gapvd1<em1(IMPC)Mbp>/Gapvd1<+>
- Ino80c: Ino80c<em1(IMPC)J>/Ino80c<em1(IMPC)J>
- Fgf15: Fgf15<tm1.1(KOMP)Vlcg>/Fgf15<tm1.1(KOMP)Vlcg>
- Fam161b: Fam161b<em1(IMPC)Ccpcz>/Fam161b<em1(IMPC)Ccpcz>
- Cdk8: Cdk8<tm1b(EUCOMM)Hmgu>/Cdk8<tm1b(EUCOMM)Hmgu>
- Pdlim5: Pdlim5<tm1.1Chen>/Pdlim5<tm1.1Chen> PMID:20538684
- Klk1: Klk1<tm1Pmtn>/Klk1<tm1Pmtn> PMID:11226291
- Jade3 (jade family PHD finger 3): Jade3<em1(IMPC)Tcp>/Jade3<em1(IMPC)Tcp>
- Zfp474: Zfp474<em1(IMPC)Ccpcz>/Zfp474<em1(IMPC)Ccpcz>
- Hira: Hira<tm1Pjs>/Hira<tm1Pjs> PMID:11884616
- Vegfa (vascular endothelial growth factor A): Vegfa<tm1Pec>/Vegfa<tm1Pec> PMID:10229225; Vegfa<tm1.1Nagy>/Vegfa<tm1.1Nagy> PMID:10952892
- Fbxo25 (F-box protein 25): Fbxo25<em1(IMPC)Ccpcz>/Fbxo25<em1(IMPC)Ccpcz>
- Cobl: Cobl<em1(IMPC)Ccpcz>/Cobl<em1(IMPC)Ccpcz>
- Abtb1: Abtb1<em1(IMPC)Ccpcz>/Abtb1<em1(IMPC)Ccpcz>
- Ndufaf8: Ndufaf8<em1(IMPC)Bay>/Ndufaf8<em1(IMPC)Bay>
- Brinp3: Brinp3<em1(IMPC)Ccpcz>/Brinp3<em1(IMPC)Ccpcz>
- Sult1a1: Sult1a1<em1(IMPC)Ccpcz>/Sult1a1<em1(IMPC)Ccpcz>
- Fnip1: Fnip1<em1(IMPC)Ccpcz>/Fnip1<em1(IMPC)Ccpcz>
- Sgsh: Sgsh<mps3a>/Sgsh<mps3a> PMID:10561464
- Ube2f (ubiquitin-conjugating enzyme E2F (putative)): Ube2f<em1(IMPC)Mbp>/Ube2f<em1(IMPC)Mbp>; Ube2f<em1(IMPC)Mbp>/Ube2f<+>
- Abhd17c: Abhd17c<em1(IMPC)Mbp>/Abhd17c<em1(IMPC)Mbp>
- Trim54: Trim54<tm1Eno>/Trim54<tm1Eno> PMID:17360532
- Flna: Flna<tm1.2Caw>/Flna<+> PMID:17172441
- Fgf20: Fgf20<em1(IMPC)Ccpcz>/Fgf20<em1(IMPC)Ccpcz>
- Hadhb: Hadhb<m1Ytc>/Hadhb<m1Ytc> PMID:17116638
- Pofut1: Pofut1<tm1.1Ysa>/Pofut1<tm1.1Ysa> PMID:18547789
- Lst1: Lst1<tm1.1(KOMP)Vlcg>/Lst1<+>
- Pptc7: Pptc7<em1Pagd>/Pptc7<em1Pagd> PMID:31324765; Pptc7<em2Pagd>/Pptc7<em2Pagd> PMID:31324765
- Mir1a-2: Mir1a-2<tm1Dsr>/Mir1a-2<tm1Dsr> PMID:17397913
- Adgrf1: Adgrf1<em1(IMPC)Ccpcz>/Adgrf1<em1(IMPC)Ccpcz>
- Cdc42ep1: Cdc42ep1<tm1Yxz>/Cdc42ep1<tm1Yxz> PMID:24451259
- Crispld2: Crispld2<tm1.1(KOMP)Vlcg>/Crispld2<tm1.1(KOMP)Vlcg>
- Nos3: Nos3<tm1Unc>/Nos3<tm1Unc> PMID:12176963; Nos3<tm1Unc>/Nos3<tm1Unc> PMID:15350840
- Pitx2: Pitx2<tm1.1Dmm>/Pitx2<tm2Sac> PMID:21898763; Pitx2<tm1.1Dmm>/Pitx2<tm1.1Dmm> PMID:21898763
- Dnah5: Dnah5<hlb612>/Dnah5<hlb612> PMID:18037990
- 2510009E07Rik: 2510009E07Rik<em1(IMPC)Ccpcz>/2510009E07Rik<em1(IMPC)Ccpcz>
- Gata4: Gata4<tm1.2Wtp>/Gata4<+> PMID:17069789
- Synm: Synm<tm1.1(KOMP)Vlcg>/Synm<tm1.1(KOMP)Vlcg> PMID:29247678
- Faf2: Faf2<em1(IMPC)Mbp>/Faf2<em1(IMPC)Mbp>
- Epm2a: Epm2a<tm1Kzy>/Epm2a<tm1Kzy> PMID:21493628
- Fam221a: Fam221a<em1(IMPC)Ccpcz>/Fam221a<em1(IMPC)Ccpcz>
- Crocc2: Crocc2<em1(IMPC)Ccpcz>/Crocc2<em1(IMPC)Ccpcz>
- Cyp51: Cyp51<tm1.1Bfro>/Cyp51<tm1.1Bfro> PMID:21705796
- Dcaf5 (DDB1 and CUL4 associated factor 5): Dcaf5<em1(IMPC)Ccpcz>/Dcaf5<em1(IMPC)Ccpcz>
- Krt1: Krt1<em1(IMPC)Ccpcz>/Krt1<em1(IMPC)Ccpcz>
- Cxadr: Cxadr<em1(IMPC)Mbp>/Cxadr<em1(IMPC)Mbp>
- Zbed4: Zbed4<tm1.1(KOMP)Mbp>/Zbed4<+>
- l4Jus2: l4Jus2/l4Jus2 PMID:16466971
- Trak1: Trak1<em1(IMPC)Ccpcz>/Trak1<+>
- Pex7: Pex7<tm1Nbra>/Pex7<tm1Nbra> PMID:20060764
- Garin1b: Garin1b<em1(IMPC)Ccpcz>/Garin1b<em1(IMPC)Ccpcz>
- Map3k7: Map3k7<Gt(XB444)Byg>/Map3k7<Gt(XB444)Byg> PMID:16556914
- Shox2 (SHOX homeobox 2): Shox2<tm1Ypc>/Shox2<tm1Ypc> PMID:16141225
- Nuggc: Nuggc<em1(IMPC)Ccpcz>/Nuggc<em1(IMPC)Ccpcz>
- Chd4: Chd4<em1Flc>/Chd4<em1Flc> PMID:37254794
- Cimap1b: Cimap1b<em1(IMPC)Ccpcz>/Cimap1b<em1(IMPC)Ccpcz>
- Cybb: Cybb<tm1Din>/? PMID:32655758
- Rap1gds1: Rap1gds1<tm1Ytk>/Rap1gds1<tm1Ytk> PMID:10793158
- Zc3h8: Zc3h8<em1(IMPC)Ccpcz>/Zc3h8<+>
- Ptprm: Ptprm<em1(IMPC)Rbrc>/Ptprm<em1(IMPC)Rbrc>
- Il1r1: Il1r1<em1(IMPC)Ccpcz>/Il1r1<em1(IMPC)Ccpcz>
- Spata46: Spata46<em1(IMPC)Mbp>/Spata46<em1(IMPC)Mbp>
- Opa1: Opa1<em1(IMPC)Bay>/Opa1<em1(IMPC)Bay>
- Gp2: Gp2<em1(IMPC)Mbp>/Gp2<em1(IMPC)Mbp>
- Map3k3: Map3k3<tm1Bisu>/Map3k3<tm1Bisu> PMID:10700190
- Smad6: Smad6<tm1Glvn>/Smad6<tm1Glvn> PMID:10655064
- Pdgfrb: Pdgfrb<tm1Sor>/Pdgfrb<tm8Sor> PMID:14624252; Pdgfrb<tm1Sor>/Pdgfrb<tm9Sor> PMID:14624252
- Camk4: Camk4<em1(IMPC)Ccpcz>/Camk4<em1(IMPC)Ccpcz>
- Plin5: Plin5<tm1Macl>/Plin5<tm1Macl> PMID:27376234
- Heph: Heph<em1(IMPC)Ccpcz>/Y
- Cdk10: Cdk10<tm1.2Kald>/Cdk10<tm1.2Kald> PMID:28886341
- Pgc: Pgc<em1(IMPC)Ccpcz>/Pgc<em1(IMPC)Ccpcz>
- Got2 (glutamatic-oxaloacetic transaminase 2, mitochondrial): Got2<em1(IMPC)Mbp>/Got2<em1(IMPC)Mbp>
- Abca5: Abca5<em1(IMPC)Ccpcz>/Abca5<em1(IMPC)Ccpcz>
- Sack1d: Fam83d<em1(IMPC)Ccpcz>/Fam83d<em1(IMPC)Ccpcz>
- Lefty2 (left-right determination factor 2): Lefty2<tm2Hmd>/Lefty2<tm2Hmd> PMID:11703930
- Vegfd (vascular endothelial growth factor D): Vegfd<em1(IMPC)Ccpcz>/Vegfd<em1(IMPC)Ccpcz>
- Hmgcl: Hmgcl<tm1Gam>/Hmgcl<tm1Gam> PMID:9817922
- Sfmbt2: Sfmbt2<em1(IMPC)Mbp>/Sfmbt2<em1(IMPC)Mbp>; Sfmbt2<em1(IMPC)Mbp>/Sfmbt2<+>
- Sos1: Sos1<tm1.2Rak>/Sos1<tm1.2Rak> PMID:21041952; Sos1<tm1.2Rak>/Sos1<+> PMID:21041952
- Pla2g2f: Pla2g2f<em1(IMPC)Ccpcz>/Pla2g2f<em1(IMPC)Ccpcz>
- Arl16: Arl16<em1(IMPC)Ccpcz>/Arl16<em1(IMPC)Ccpcz>
- Rnf19b: Rnf19b<em1(IMPC)Ccpcz>/Rnf19b<+>
- Ankub1 (ankyrin repeat and ubiquitin domain containing 1): Ankub1<tm1.1(KOMP)Vlcg>/Ankub1<tm1.1(KOMP)Vlcg>
- Thbd: Thbd<tm1Wlr>/Thbd<tm2Rdr> PMID:11557684; Thbd<tm1Wlr>/Thbd<tm1Wlr> PMID:11557684
- Kif16b: Kif16b<em1(IMPC)Ccpcz>/Kif16b<em1(IMPC)Ccpcz>
- Disc1: Disc1<em1(IMPC)Mbp>/Disc1<em1(IMPC)Mbp>
- Nkx2-5: Nkx2-5<tm2.1Mwc>/Nkx2-5<+> PMID:28352650; Nkx2-5<tm3.1Mwc>/Nkx2-5<+> PMID:28352650; Nkx2-5<tm1.1Hkas>/Nkx2-5<+> PMID:25028484
- Amelx: Amelx<em1(IMPC)Ccpcz>/Y
- Slc9b1: Slc9b1<em1(IMPC)Mbp>/Slc9b1<em1(IMPC)Mbp>
- Slc35b4: Slc35b4<tm1.1(KOMP)Vlcg>/Slc35b4<+>
- Rxra: Rxra<tm1Rev>/Rxra<tm1Rev> PMID:7638202
- Vcp: Vcp<tm1Itl>/Vcp<tm1Itl> PMID:23029473
- Axin2: Axin2<canp>/Axin2<canp> PMID:21555575
- Tkfc: Tkfc<em1(IMPC)Ccpcz>/Tkfc<em1(IMPC)Ccpcz>
- Tax1bp1: Tax1bp1<GT(RRJ464)Byg>/Tax1bp1<GT(RRJ464)Byg> PMID:17703191
- Ncoa6: Ncoa6<tm1.1Jkr>/Ncoa6<tm1.1Jkr> PMID:12446700
- Btbd7: Btbd7<em1(IMPC)Ccpcz>/Btbd7<em1(IMPC)Ccpcz>
- Mtmr14: Mtmr14<tm1Ckq>/Mtmr14<tm1Ckq> PMID:19465920
- Dhrs3: Dhrs3<tm1Lex>/Dhrs3<tm1Lex> PMID:24005908
- Asb7: Asb7<em1(IMPC)Ccpcz>/Asb7<em1(IMPC)Ccpcz>
- Hand1: Hand1<tm2(Hand1)Abfi>/Hand1<tm2(Hand1)Abfi> PMID:20737509; Hand1<tm1Jcc>/Hand1<tm2.1Jcc> PMID:23911935; Hand1<tm2.1Jcc>/Hand1<+> PMID:23911935; 1 more
- Ighmbp2: Ighmbp2<nmd-2J>/Ighmbp2<nmd-2J> PMID:15069027
- Dennd1a: Dennd1a<em1(IMPC)Mbp>/Dennd1a<em1(IMPC)Mbp>
- Bicc1: Bicc1<em1(IMPC)Mbp>/Bicc1<em1(IMPC)Mbp>
- Lancl2: Lancl2<tm2b(KOMP)Wtsi>/Lancl2<tm2b(KOMP)Wtsi>
- Fgf16: Fgf16<tm1Paca>/Y PMID:18565327
- Krt27: Krt27<em1(IMPC)Ccpcz>/Krt27<em1(IMPC)Ccpcz>
- Prss35: Prss35<em1(IMPC)Ccpcz>/Prss35<em1(IMPC)Ccpcz>
- Sass6: Sass6<em1(IMPC)Bay>/Sass6<em1(IMPC)Bay>
- Ark2n (arkadia (RNF111) N-terminal like PKA signaling regulator 2N): Ark2n<em1Wehi>/Ark2n<em1Wehi> PMID:35882232
- Fbxl3: Fbxl3<em1(IMPC)Ccpcz>/Fbxl3<em1(IMPC)Ccpcz>
- Cnot3: Cnot3<tm1Pngr>/Cnot3<+> PMID:20371351
- Ate1: Ate1<em1(IMPC)Ccpcz>/Ate1<+>
- Calb1: Calb1<em1(IMPC)Ccpcz>/Calb1<em1(IMPC)Ccpcz>
- Pibf1: Pibf1<tm1.1(KOMP)Vlcg>/Pibf1<tm1.1(KOMP)Vlcg>
- Adipoq: Adipoq<tm1b(KOMP)Wtsi>/Adipoq<tm1b(KOMP)Wtsi>
- Cited2: Cited2<tm1Jpmb>/Cited2<tm1Jpmb> PMID:15750185
- Gh: Gh<tm1.1(KOMP)Vlcg>/Gh<tm1.1(KOMP)Vlcg>
- Cand1: Cand1<em1(IMPC)Mbp>/Cand1<+>
- Glmn: Glmn<em1(IMPC)Bay>/Glmn<em1(IMPC)Bay>
- Gata3: Gata3<tm1Gsv>/Gata3<tm1Gsv> PMID:18955134
- Plppr5: Plppr5<em1(IMPC)Ccpcz>/Plppr5<em1(IMPC)Ccpcz>
- Rffl: Rffl<em1(IMPC)Ccpcz>/Rffl<em1(IMPC)Ccpcz>
- Egln1: Egln1<tm1Fong>/Egln1<tm1Fong> PMID:16966370; Egln1<Gt(RRG405)Byg>/Egln1<Gt(RRG405)Byg> PMID:20185832
- Ldb3: Ldb3<tm6.2Chen>/Ldb3<tm6.2Chen> PMID:21303826
- Casp8: Casp8<tm1Syon>/Casp8<tm1Syon> PMID:12404118; Casp8<em1(IMPC)Ccpcz>/Casp8<+>
- Pcsk5: Pcsk5<vcc>/Pcsk5<vcc> PMID:18519639
- Ins2: Ins2<Akita>/? PMID:17911348
- Fam53a: Fam53a<em1(IMPC)Ccpcz>/Fam53a<em1(IMPC)Ccpcz>
- Itgb8: Itgb8<tm1Lfr>/Itgb8<tm1Lfr> PMID:12050137
- Dnm1l: Dnm1l<Py>/Dnm1l<+> PMID:20585624
- Clnk: Clnk<em1(IMPC)Ccpcz>/Clnk<em1(IMPC)Ccpcz>
- Enpp1: Enpp1<em1(IMPC)Ccpcz>/Enpp1<em1(IMPC)Ccpcz>
- Tbx18 (T-box18): Tbx18<tm1Akis>/Tbx18<tm1Akis> PMID:16709898
- Myh10: Myh10<tm2Rsad>/Myh10<tm2Rsad> PMID:29084269; Myh10<ehc>/Myh10<tm2Rsad> PMID:29084269
- Wdr11 (WD repeat domain 11): Wdr11<Gt(Ayu21-KBW205)Imeg>/Wdr11<Gt(Ayu21-KBW205)Imeg> PMID:29263200; Wdr11<em1(IMPC)Mbp>/Wdr11<+>
- Ache: Ache<em1(IMPC)Mbp>/Ache<+>
- Ptpn11: Ptpn11<tm1Bgn>/Ptpn11<+> PMID:19251646
- flanka: flanka/flanka PMID:21559415
- Rbl2: Rbl2<tm1Mru>/Rbl2<tm1Mru> PMID:9806916
- Tdo2: Tdo2<tm1b(KOMP)Mbp>/Tdo2<+>
- Rad9a: Rad9a<tm1.1(KOMP)Wtsi>/Rad9a<tm1.1(KOMP)Wtsi>
- Tbx20: Tbx20<em1(IMPC)Mbp>/Tbx20<em1(IMPC)Mbp>
- Kras: Kras<tm1Mok>/Kras<tm1Mok> PMID:9294608; Kras<tm4.1Bbd>/Kras<tm4.1Bbd> PMID:25359213
- Crx (cone-rod homeobox): Crx<em1(IMPC)Ccpcz>/Crx<em1(IMPC)Ccpcz>
- Lrrc17: Lrrc17<em1(IMPC)Ccpcz>/Lrrc17<em1(IMPC)Ccpcz>
- Ccp110: Ccp110<tm1.2Asw>/Ccp110<tm1.2Asw> PMID:26965371
- Cyp26a1: Cyp26a1<tm1.1Hmd>/Cyp26a1<tm1.1Hmd> PMID:11157777
- Atf2: Atf2<tm1b(EUCOMM)Hmgu>/Atf2<+>
- Parva: Parva<em1(IMPC)Ccpcz>/Parva<+>
- F3: F3<tm1Gjb>/F3<tm1Gjb> PMID:8781413
- Clcnkb: Clcnkb<em1(IMPC)Mbp>/Clcnkb<em1(IMPC)Mbp>
- Mrtfb: Mrtfb<Gt(RRJ478)Byg>/Mrtfb<Gt(RRJ478)Byg> PMID:17183527
- Ift172: Ift172<tm2b(EUCOMM)Hmgu>/Ift172<tm2b(EUCOMM)Hmgu>
- Pkdcc: Pkdcc<em1(IMPC)Mbp>/Pkdcc<em1(IMPC)Mbp>
- Cenpa: Cenpa<tm2Khac>/Cenpa<tm2Khac> PMID:12906131
- Nog: Nog<em1(IMPC)Mbp>/Nog<em1(IMPC)Mbp>
- Cops8: Cops8<em1(IMPC)Ccpcz>/Cops8<+>
- Gne: Gne<em1(IMPC)Mbp>/Gne<em1(IMPC)Mbp>
- Kdm2b: Kdm2b<Gt(RRT043)Byg>/Kdm2b<Gt(RRT043)Byg> PMID:25848754
- Epor: Epor<tm1Jae>/Epor<tm1Jae> PMID:10409505
- Ssbp2: Ssbp2<tm1b(KOMP)Wtsi>/Ssbp2<tm1b(KOMP)Wtsi>
- Nucb1: Nucb1<em1(IMPC)Mbp>/Nucb1<em1(IMPC)Mbp>
- Tk2: Tk2<tm1Mihi>/Tk2<tm1Mihi> PMID:20940150
- Ak7: Ak7<em1(IMPC)Ccpcz>/Ak7<+>
- Pole2: Pole2<em1(IMPC)Mbp>/Pole2<+>
- Niban1: Niban1<em1(IMPC)Ccpcz>/Niban1<em1(IMPC)Ccpcz>
- Arg2 (arginase type II): Arg2<em1(IMPC)Ccpcz>/Arg2<em1(IMPC)Ccpcz>
- Babam1: Babam1<em1(IMPC)Ccpcz>/Babam1<em1(IMPC)Ccpcz>
- Birc6: Birc6<em1(IMPC)Ccpcz>/Birc6<+>
- Kdm6a: Kdm6a<Gt(RRA094)Byg>/Kdm6a<Gt(RRA094)Byg> PMID:23028370; Kdm6a<tm1b(EUCOMM)Wtsi>/Kdm6a<tm1b(EUCOMM)Wtsi> PMID:23028370
- Gm5148 (predicted gene 5148): Gm5148<em1(IMPC)Ccpcz>/Gm5148<+>
- Rnf168 (ring finger protein 168): Rnf168<tm2b(EUCOMM)Hmgu>/Rnf168<tm2b(EUCOMM)Hmgu>
- Grhl2: Grhl2<m1Nisw>/Grhl2<m1Nisw> PMID:21377456; Grhl2<em1(IMPC)Mbp>/Grhl2<em1(IMPC)Mbp>
- Ldb1: Ldb1<tm1Lmgd>/Ldb1<tm1Lmgd> PMID:12490556
- Sgpl1: Sgpl1<Gt(OST58278)Lex>/Sgpl1<Gt(OST58278)Lex> PMID:19119317
- Marveld3: Marveld3<em1(IMPC)Ccpcz>/Marveld3<em1(IMPC)Ccpcz>
- Kl: Kl<m1Anu>/Kl<m1Anu>
- Tnnc1: Tnnc1<tm1.1Jrpi>/Tnnc1<tm1.1Jrpi> PMID:26304555
- Ahr: Ahr<tm1Gonz>/Ahr<tm1Gonz> PMID:9396142
- Tcf21: Tcf21<tm2Eno>/Tcf21<tm2Eno> PMID:22573622
- Clu: Clu<tm1Jakh>/Clu<tm1Jakh> PMID:11067863
- Hras: Hras<tm2Xbr>/Hras<tm2Xbr> PMID:18483625
- Pate2: Pate2<tm1.1(KOMP)Vlcg>/Pate2<tm1.1(KOMP)Vlcg>
- Eaf2: Eaf2<tm1Zhow>/Eaf2<tm1Zhow> PMID:17873910
- Fbn1: Fbn1<Tsk>/Fbn1<+> PMID:7721853
- Hspb8: Hspb8<tm1.1Depr>/Hspb8<tm1.1Depr> PMID:21747053
- Ttll11: Ttll11<em1(IMPC)Ccpcz>/Ttll11<em1(IMPC)Ccpcz>
- Fbxw18: Fbxw18<em1(IMPC)Ccpcz>/Fbxw18<+>
- Thbs4: Thbs4<tm1Dgen>/Thbs4<tm1Dgen> PMID:22362893
- Rit1: Rit1<tm1.1Tumg>/Rit1<+> PMID:30898653
- Cygb: Cygb<tm1b(EUCOMM)Wtsi>/Cygb<tm1b(EUCOMM)Wtsi>
- Tyro3: Tyro3<em1(IMPC)Ccpcz>/Tyro3<em1(IMPC)Ccpcz>
- Btbd8: Btbd8<em1(IMPC)Ccpcz>/Btbd8<em1(IMPC)Ccpcz>
- Zmym2: Zmym2<em1(IMPC)Bay>/Zmym2<em1(IMPC)Bay>
- 1700003F12Rik: 1700003F12Rik<tm1.1(KOMP)Vlcg>/1700003F12Rik<tm1.1(KOMP)Vlcg>
- Ddr2: Ddr2<tm1.1(cre/Esr1*)Rcow>/Ddr2<tm1.1(cre/Esr1*)Rcow> PMID:24993042
- Pglyrp4: Pglyrp4<em1(IMPC)Ccpcz>/Pglyrp4<em1(IMPC)Ccpcz>
- Rbm20: Rbm20<em3Wguo>/Rbm20<em3Wguo> PMID:35041844; Rbm20<em3Wguo>/Rbm20<+> PMID:35041844; Rbm20<em2Wguo>/Rbm20<em2Wguo> PMID:35394688; 1 more
- G6pdx (glucose-6-phosphate dehydrogenase X-linked): G6pdx<tm1Luz>/G6pdx<+> PMID:12169625
- Chchd10: Chchd10<em3Dpn>/Chchd10<em3Dpn> PMID:35700042; Chchd10<em2Dpn>/Chchd10<em2Dpn> PMID:35700042
- Wdfy3 (WD repeat and FYVE domain containing 3): Wdfy3<Tn(pb-Act-RFP)1.1Zhu>/Wdfy3<Tn(pb-Act-RFP)1.1Zhu> PMID:30428088
- Dcaf15: Dcaf15<tm1a(EUCOMM)Hmgu>/Dcaf15<tm1a(EUCOMM)Hmgu>
- Srr: Srr<em1(IMPC)Mbp>/Srr<em1(IMPC)Mbp>
- MGI:3641657: Gm10800<em1(IMPC)Mbp>/Gm10800<em1(IMPC)Mbp>
- Prokr1: Prokr1<tm1.1Cagn>/Prokr1<tm1.1Cagn> PMID:18421008
- Prdm16: Prdm16<Gt(OST67423)Lex>/Prdm16<Gt(OST67423)Lex> PMID:20007998; Prdm16<csp1>/Prdm16<csp1> PMID:20007998
- Gja1: Gja1<W45X>/Gja1<W45X> PMID:15548583
- Sall3 (spalt like transcription factor 3): Sall3<tm1.1(KOMP)Mbp>/Sall3<+>
- Lrig3: Lrig3<em1(IMPC)Ccpcz>/Lrig3<em1(IMPC)Ccpcz>
- Lgr6: Lgr6<em1(IMPC)Ccpcz>/Lgr6<em1(IMPC)Ccpcz>
- Pla2g15: Pla2g15<tm1.1Jash>/Pla2g15<tm1.1Jash> PMID:16880524
- Ctbp2: Ctbp2<em1(IMPC)Bay>/Ctbp2<em1(IMPC)Bay>
- Psmb11: Psmb11<em1(IMPC)Ccpcz>/Psmb11<em1(IMPC)Ccpcz>
- Pigq (phosphatidylinositol glycan anchor biosynthesis, class Q): Pigq<tm2b(EUCOMM)Wtsi>/Pigq<tm2b(EUCOMM)Wtsi>
- Has2: Has2<tm1Jam>/Has2<tm1Jam> PMID:10930438
- Krtap8-1 (keratin associated protein 8-1): Krtap8-1<em1(IMPC)Ccpcz>/Krtap8-1<em1(IMPC)Ccpcz>
- Gaa: Gaa<tm1Vdp>/Gaa<tm1Vdp> PMID:9384603
- Churc1: Churc1<tm1b(EUCOMM)Wtsi>/Churc1<tm1b(EUCOMM)Wtsi>
- Arhgef12: Arhgef12<tm1b(KOMP)Wtsi>/Arhgef12<+>
- Hpdl: Hpdl<em1(IMPC)Mbp>/Hpdl<+>
- Cap2: Cap2<tm1e(EUCOMM)Wtsi>/Cap2<tm1e(EUCOMM)Wtsi> PMID:22945801
- Kcnh2: Kcnh2<tm1.1Hjd>/Kcnh2<tm1.1Hjd> PMID:18948620
